Organism: Homo sapiens
Source: Harmonizome dataset DISEASES Text-mining Gene-Disease Association Evidence Scores
Set type: disease
Association: gene-disease associations from automated text-mining of biomedical literature
Measurement: association by text-mining

Genes (243):
RAF1, CLEC5A, PRNT, CD209, KRAS, ERVW-1, CSPG5, SPAG9, F3, GOT1, F2, ATR, MICB, GOT2, TNF, CXCL10, STAT2, THBD, DNAJC1, HLA-A, DGAT2L6, PLCE1, HLA-C, CD4, AVIL,
ALB, ICAM3, G3BP2, FCGR2A, OR13F1, ABCF1, DCBLD2, PLG, IFNA1, MAPKAPK5, CAPRIN1, INTS8, UBR4, DAXX, RPS29, STAT1, ICAM1, HERC5, NUCKS1, MRPL58, PIK3C2A, C5AR1, CCL5, HPSE2, IL1B,
IFI6, F7, NTSR1, RPL14, HLA-B, IL33R, CHST11, LAMP1, RNMT, CDH5, TKFC, A1CF, CCL4, IL10, RAB18, VEZF1, SCN3A, KIF5B, CPB2, SERF1B, SERF1A, CD69, PSMB9, CAMKV, IFNAR2,
IL6, GLYAT, LGALS9, FCGR1A, SLAMF6, CROCC, DDX19B, OASL, MMP24, IRF3, TLR7, SCN8A, MAGED1, SERPINC1, DDX6, VCAM1, CLTC, RASGRF1, RIGI, TJP1, CD59, VEGFA, CCL3, MIF, TLR3,
PLSCR1, KDR, ARHGAP35, HSPA5, EIF2AK2, BATF2, CLEC4M, FAM131C, WDHD1, JUP, G3BP1, CD80, UBA1, AGO1, LIN9, MMP15, AHRR, IL2RA, CRP, P4HB, IRF7, MX1, DMRT1, GDF2, CD86,
CCL2, ADAMTS13, GBP1, MIER1, PF4, HAND1, PCDH8, CD83, MRC1, ANGPTL3, OPN3, CSF2, LTA, IRF9, PLAT, HPX, VWF, CYP20A1, CCL3L1, OR10T2, EIF5A, MOGS, SYT1, SHC1, CFB,
IL11, SHF, MMP16, TGFB1, ALPP, HRG, PLA2G2A, RPS6KA3, SERPINF2, OAS1, PRDX4, ALPG, ALPL, GC, XAF1, MICA, CSNK2A1, CHST14, RSPO1, PPP1R15A, PPBP, CLU, CD1D, CARD17P, NEUROD1,
IL2, IL18BP, ANXA2, FCGR3B, IRF1, DCN, ADAR, KIR2DL2, CCL4L2, CCL4L1, TYROBP, TNFSF8, ISG20, FXYD1, ANGPT2, ANGPT1, HNRNPK, FGA, MMP10, C1S, GREM2, SERPINE1, MMP12, MMP8, LSS,
GABRB3, ERG, IL1RN, HES5, GNLY, PTGIS, AKT3, CEBPB, PTGDR, SELE, PROCR, LAG3, JAK1, MTDH, HNRNPDL, HLA-DQB3, USF2, NR5A1, KAT2B, ASCL1, HMGB1, GP1BA, PLA2G10, CMA1, FDPS,
HNRNPC, CD70, MAP2K1, PNMT, TIMP1, MID2, DYNLT1, CD74, CD19, KIF1B, CEACAM1, SERPIND1, SH3BP5, PDGFB, NOVA2, SLC1A3, OR10K2, ALOX12

Gene set: dengue disease
A viral infectious disease that results_in infection, has_material_basis_in Dengue virus [NCBITaxon:12637] with four serotypes (Dengue virus 1, 2, 3 and 4), which are transmitted_by Aedes mosquito bite. The infection has_symptom fever, has_symptom severe headache, has_symptom severe pain behind the eyes, has_symptom joint pain, has_symptom muscle and bone pain, has_symptom rash, and has_symptom mild bleeding. (Human Disease Ontology, DOID_12205)
